Relations of Homo sapiens RGS8 in curated interaction databases, through Pathway Commons

RGS8 interacts with ADRB2 (BioGRID) [PMID 24561123]; CCDC85B (IntAct/BioGRID) [PMID 32296183]; GOLGA2 (IntAct/BioGRID) [PMID 25416956, 32296183]; HOOK2 (IntAct/BioGRID) [PMID 32296183]; KRT17 (BioGRID) [PMID 29859926]; KRT40 (IntAct/BioGRID) [PMID 32296183]; NXT2 (IntAct/BioGRID) [PMID 28514442, 33961781]; PARP1 (IntAct/BioGRID) [PMID 30021884]; PLEKHF2 (IntAct/BioGRID) [PMID 32296183]; UBR2 (IntAct/BioGRID) [PMID 28514442]; UHMK1 (IntAct/BioGRID) [PMID 32296183].